Disease: hypertrichosis
Species: Rattus norvegicus
Database: Alliance of Genome Resources disease annotations
Description: A hair disease characterized by hair growth that is abnormal in quantity or location.
Identifier: DOID:420
Synonyms: hypertrichoses
Parent terms: is a hair disease
Child terms with annotated genes: Fontaine progeroid syndrome (1); Barber-Say syndrome (1); hypertrichotic osteochondrodysplasia Cantu type (2); Oliver-McFarlane syndrome (2); Coffin-Siris syndrome (16)
Evidence codes: IEA electronic annotation

Associated genes (1):
- Abca5 (ATP binding cassette subfamily A member 5): implicated via orthology, IEA based on ABCA5 (Hsa)

Further genes annotated to more specific terms (22):
Abcc9 Arid1a Arid1b Arid2 Bicra Dpf2 Kcnj8 Phf10 Pnpla6 Pnpla7 Slc25a24 Smarca4 Smarcb1 Smarcc1 Smarcc2 Smarcd1 Smarcd2 Smarcd3 Smarce1 Sox11 Sox4 Twist2
